Organism: Homo sapiens
Source: Harmonizome dataset COMPARTMENTS Text-mining Protein Localization Evidence Scores
Set type: cellular component
Association: protein-cellular component associations from automated text-mining of biomedical literature
Measurement: association by text-mining

Genes (24):
BCKDK DBT BCKDHB DLD HIBADH ALDH6A1 DLST PPM1K BCKDHA OGDH SPAG11A SPAG11B HSPD1 HLA-DPB1 TERF2 PDHX TKT GGT2P PC CS PPARA GPX5 GPX4 GPX1

Set: 3-methyl-2-oxobutanoate dehydrogenase (lipoamide) complex
A protein complex that catalyzes the reaction 3-methyl-2-oxobutanoate + lipoamide = S-(2-methylpropanoyl)-dihydrolipoamide + carbon dioxide (CO2). This requires thiamine diphosphate; the enzyme also acts on (S)-3-methyl-2-oxopentanoate and 4-methyl-2-oxo-pentanoate. (Gene Ontology, GO_0017086)
